Organism: Xenopus tropicalis
Source: Gene Ontology annotations
Aspect: biological process
Evidence codes: IEA electronic annotation; ISS sequence or structural similarity

Genes annotated directly (1):
- ddi2 (DNA damage inducible 1 homolog 2): acts upstream of or within, ISS; IEA

GO term: regulation of DNA stability
Any process that modulates the stability of DNA.
Identifier: GO:0097752
Parent terms: is a regulation of biological quality
